# CDK2 (cyclin dependent kinase 2)

Organism: Homo sapiens
Source: KEA3, The Kinase Library library
Content: substrates predicted from peptide-array kinase motifs

Predicted substrates (692):
NUDC, SSH3, ZNF462, DCTN6, AKAP10, SLC29A2, KMT2C, RGPD4, ILRUN, TOR4A, KCNQ2, SYNM, METTL15, PLEKHM3, TANK, BRIP1, TSEN54, KCNB1, COL7A1, THRAP3, SCML2, TLN1, ZMYM3, PPP4R3B, DPYD,
ASH1L, RRM2, JPH1, TJP1, PATJ, SRGAP3, POLR1G, HMGXB4, PHLDB2, STX18, INPP5F, H1-5, CAMSAP2, ZNF750, RPS6KB2, VRK3, REV3L, GAS2L3, PARP2, FLNB, HTT, PALB2, PKP1, TFDP2, CARMIL1,
IREB2, SCEL, KCNQ5, GPHN, PKN1, BCL11B, GOLGA4, STK11IP, ZNF585A, CEP162, SCLY, KRI1, MYOCD, BLK, FLNA, SLF2, PXDC1, YEATS2, MAP7D3, BEND5, CD300LF, FAM178B, ZNF644, GAS7, E2F8,
ATRIP, BCL6, NCOA2, SCARF2, NAV1, NPAT, XIRP2, CDR2, PHIP, API5, CEP170, HEBP2, TJP3, NAV3, TEPSIN, SLBP, PAPOLA, PANK1, PAK6, MRTFA, ALG5, MAP1A, KNOP1, PAICS, CEP164,
SLC45A4, ZNF749, APOBR, CNOT3, DST, NARF, PRDX1, RTN4, ATF6, CDYL, EHBP1, TASOR, SQOR, RGPD6, UBA1, MFN2, MAP1B, EMILIN1, PRC1, NBN, HIPK1, PPP1R13L, TRIO, IRAK1, NHS,
WEE1, NOP9, MPHOSPH9, MCM3AP, CPSF1, PRR14L, NACA, TTC28, JARID2, GPRC5A, ADGRG1, KMT5A, HUWE1, RREB1, MAGI3, RANBP2, RSL1D1, RAPGEF5, OTUD4, PRR12, NCOR2, FAM76B, APC, LRCH1, ZNF507,
H1-2, ZEB2, CENPC, PARP14, HIPK2, GLYR1, OBI1, UVRAG, UBE2E1, MPZL1, PPP1R1A, TBCEL, ERBIN, AFF3, NCBP3, MSL2, RBL2, PALMD, KIF18A, RALBP1, CDC6, DAPL1, SETD5, AMD1, PDS5B,
BRD7, NCOR1, CIZ1, ARHGEF26, BRAF, PROSER1, NUAK1, PSRC1, RFC1, USP1, GAN, NCKAP5L, RBBP6, BRAP, TP53BP1, DOCK4, MYH7, GARRE1, DNAAF2, CDC20, TACC2, DDB1, RIOK3, MAP4, NR4A1,
CXXC1, ASNSD1, ARHGEF16, DNAJA1, MEPCE, BLTP3A, SIRT2, RAB11FIP4, C2CD2, DBF4, TOP2B, USP6NL, SF3B1, ZMYM1, BLTP1, ATRX, BMP2K, RGS3, PCDH17, ZC3H13, RASAL2, ANKLE2, SCAPER, LIN9, DPYSL2,
PLAGL1, MAPK6, ZNF385B, CTSC, NEFH, SPATS2L, SUV39H1, KIF1A, RAPH1, TRIM8, ULK2, FANCE, AR, SPIDR, BCOR, CCZ1, BCORL1, PBRM1, PEAK1, SCAF11, DLGAP5, CRYZL1, INPP5D, GAREM1, FAM168B,
PCLO, RUNX1, LIMCH1, SOX11, PTTG2, FYB1, MAPK8IP1, HELB, RAD18, XRCC1, CDCA8, RELL1, RGPD2, RFC3, CCDC137, ZNF516, FNDC3A, PI4KB, FBXO28, DENND2A, MAP3K11, CCDC88C, INTS10, CDAN1, HMGCS1,
EYA3, SETDB1, BAZ1B, PALLD, DMXL1, CRAMP1, NOP58, PHACTR3, U2SURP, MSH6, ATG4C, SNCAIP, GJA1, EEF2, PRKAR2B, APIP, BCR, KDM1B, SLC16A7, WWC3, BRCA2, SIPA1L1, RPL14, FAM111A, MNMIP1,
UCKL1, SEMA6D, SCAP, RESF1, EME1, NEXN, ICAM1, TRPM7, FOXK2, SPEN, SPAG9, CASS4, DISP2, ATF7IP, HEMGN, NEK9, PCF11, ARHGEF18, RB1, CD83, SIT1, NCKAP5, PLEC, DMWD, PACS1,
SRSF12, PTTG1, ATM, NCOA3, HID1, COIL, LIG1, DAGLA, CALD1, ZBP1, NUCKS1, BRMS1, SEC62, ZC3HC1, ZMYND8, DRD2, POC5, LBHD1, CDC42EP4, C2CD3, RAP1GAP2, STIM2, KIF24, TK1, XDH,
SMARCAL1, BAZ2A, EDC3, SETD2, RBM15B, PARVA, RERE, RNMT, MIS18BP1, INCENP, SRRM2, ZNF622, NEDD1, LIG3, RIF1, USP47, PHF3, MYO9A, RABGGTB, KMT2A, DDX24, SLX4IP, NUP153, ZEB1, RRP15,
VASH1, CRYBG3, EXOC4, ING5, PPA2, WDR17, TACC1, PLA2G4A, NFKB1, SGMS1, LARP1B, TTF1, PLEKHG3, ADD1, NUFIP2, RGPD8, FAM135A, CNOT1, TICRR, ZSWIM8, AKAP1, DEPDC1, UIMC1, TASOR2, MYOM1,
PRRC2B, HIRA, RUSF1, TMEM185A, HMCES, NKX2-1, FMNL1, GON4L, DEAF1, MAP7D2, STXBP1, GMPS, IRS4, RECQL5, RBL1, RACGAP1, OSBPL8, ZFAND3, MRTFB, ZNF830, ADD2, CDKN2AIP, ANKRD17, TPD52L2, JADE1,
TAOK2, ILF3, CIC, RPRD2, ZNF174, USP36, FAM161B, NANS, CREBZF, UBE2I, LENG8, REPS2, PRR14, DOT1L, PPP1R12A, DNM1L, CEP295, WDR77, SUV39H2, ATG5, MTUS2, GTF3C1, MARCKS, KIAA1671, GEMIN5,
CENPT, SMAP1, ACIN1, NFATC2IP, RAPGEF2, AFF4, ELK1, YY1AP1, TLN2, H1-4, NONO, ARID4A, CCDC138, SSX2IP, ZCCHC8, RSBN1L, MPHOSPH8, TBC1D13, PDE4DIP, H1-1, PSMD8, ELL2, DNLZ, PRKAG2, DOP1B,
HADHA, BEST3, TUT4, CDCA2, TIAM2, SVIL, MCPH1, RASA1, STMN2, STUB1, TUT7, USP37, RNF213, TANC2, AKIRIN2, SFSWAP, H1-3, STOM, MGA, HIVEP1, SAXO6, ZNF106, ARX, TCOF1, CCDC71,
UBAP2L, SSH2, CLSPN, MYBL2, RASA4, PLEKHG1, TNS3, TCF20, BOD1L1, C2CD2L, HTATSF1, R3HDM1, RSF1, ZFC3H1, CHD2, BARX1, BTBD7, NSD2, STMN1, SH3PXD2A, KIAA1217, PA2G4, DGCR8, KAT6B, ZNF8,
MIOS, PWWP2A, RAB40C, NEK1, MTA3, PDS5A, HAO2, HEATR1, USPL1, EI24, ANLN, RPL12, TNRC6A, CRMP1, RBM27, CEP43, PTPN2, RSBN1, RASGRP1, SIPA1L3, MASTL, GSTA2, HBS1L, PDCD11, RRP36,
BEGAIN, TRANK1, RGPD1, USP24, AHCTF1, REV1, SRCIN1, PTHLH, E2F3, CTNNBL1, TALDO1, PYGO2, PDZD8, RGPD5, ANKRA2, PAXX, TOGARAM1, C2CD5, RTCA, FZR1, SLC44A2, KIF1B, ADD3, RGPD3, MSX2,
CCNT2, OSBPL3, FAM171B, JCAD, SNAPIN, HJURP, CAND1, SLC35G2, BRMS1L, ZBED4, ORC1, PPRC1, NUCLEOLIN, ORC2, ANK2, RBM15, RICTOR, EZH2, PIAS2, TOPBP1, LIN54, TRPS1, CSNK2B, TBCE, TBC1D9B,
PIP5K1C, RBBP5, H1-10, LRCH3, VPS13B, PLEKHA7, CACNA1A, TEX2, MED25, NIPBL, MDM4, BTG1, CRY2, RAD54L, CTNND2, PLK2, ESCO2, CAP2, GSTA3, OXCT1, CDKN1C, SEC24C, ADAM22, CBY1, RAI1,
ZBTB44, RTN3, BRD10, UBN1, TET3, RNF14, MAPK13, CCZ1B, OPLAH, NUMA1, DNMT1, CIT, SPDL1, CASP8AP2, MSL1, SLAIN2, NOS1, SYBU, LSR, COBLL1, TMEM185B, PTPN1, SLTM, AHNAK2, DSN1,
SOX5, ZZZ3, SMARCA2, CAPN3, USP31, RASIP1, PRPF4, KIF1C, SZT2, NFIC, AKAP12, USP14, PYCR2, BTG2, SP4, NINL, CAVIN2, PBXIP1, PLCH1, PPP1R14B, CHAMP1, CCT4, ARHGAP31, MKI67, SOX6,
HBP1, RAPGEF6, MED1, FOXP1, RASA4B, GSTA1, RABGEF1, FLNC, PPA1, ATP2B1, SMARCA4, PTPRR, EHMT2, MACF1, CDKN1B, SMARCA5, DDX18
